# SOX2 16153702 ChIP-ChIP HESCs Human

Organism: Homo sapiens
Source: Enrichr library ChEA 2022
Set type: target genes near binding peaks of a transcription factor in ChIP experiments
Resource: https://maayanlab.cloud/chea3/

Genes (797):
AASDH, ABCA5, ABCB10, ABCB7, ABCF2, ABHD11, ABHD8, ABLIM1, ABTB2, ACIN1, ACO2, ACOX1, ACTR1A, ADAM28, ADAMTS16, ADAMTS19, ADAMTSL1, ADAR, ADD3, ADRA1A, AGPAT4, AK3, AKT1S1, ALCAM, ALDH16A1,
ALDH7A1, ALPL, AMOTL1, ANKHD1, ANKRD1, ANP32A, ANP32B, AP2A1, AP3B1, APEX1, APH1A, APOBEC3D, APOBEC3G, APP, AQP2, ARF3, ARF4, ARFGEF1, ARHGAP1, ARHGAP11A, ARHGEF17, ARID1B, ARID4B, ARIH1, ARL6,
ARMC6, ARRDC3, ARSD, ASB18, ATAD2, ATF3, ATF4, ATF6, ATOH1, ATP6V1G1, AUH, AVEN, B3GALT4, B4GALT6, BAMBI, BARHL2, BCAT1, BCKDHA, BCL9, BCLAF1, BLZF1, BMP2, BMP5, BMP7, BMPR2,
BMX, BRIP1, BTG1, BTK, BUB1B, BUB3, C1QA, C4BPA, CA14, CA2, CA4, CA8, CABLES1, CACNA1A, CACNA2D1, CALM2, CALR, CAPZA2, CASP10, CASP9, CBX2, CBX3, CBX5, CBX8, CCL2,
CCND1, CD82, CD99L2, CDC14B, CDC42BPA, CDC7, CDH2, CDH3, CDH6, CDH9, CDK6, CDKAL1, CDX4, CDYL, CER1, CETN3, CFL1, CHN2, CHRM5, CHRNA1, CHRNB3, CHRNE, CLEC1B, CLIC4, CLN3,
CNOT8, COL12A1, COL21A1, COMMD3, COMMD7, COPS7A, CPS1, CPT1A, CREB3L4, CREG2, CRIM1, CRIPTO, CSAD, CSMD3, CSNK1E, CTH, CXCL5, CYB5R2, CYP1A1, DACH1, DAZL, DDX17, DDX21, DDX5, DGAT2L6,
DHDDS, DHRS3, DHX38, DIAPH3, DKK1, DKKL1, DLL1, DLX1, DLX4, DLX5, DMRT1, DNM2, DPAGT1, DPP3, DPP9, DPPA2, DPPA4, DPYSL2, DPYSL3, DTNA, DUSP12, DUSP6, DVL2, E2F3, EEF2,
EGLN3, EGR3, EIF4G2, ELAVL2, ELMOD1, EN1, ENPP2, ENSA, EOMES, EPHA1, EPHA4, EPM2AIP1, ERBB2, ETHE1, ETV5, EXOSC5, EXOSC9, FANCC, FANCF, FBXL14, FBXL19, FBXO11, FBXO16, FBXO40, FBXW11,
FEM1A, FERD3L, FEZ1, FGF1, FGF19, FGF2, FGF20, FGFR1, FGFR2, FIP1L1, FKBP14, FKBP7, FLI1, FMO4, FOXA2, FOXB1, FOXD3, FOXJ2, FOXL2, FOXP1, FRAT2, FRS2, FTL, FUS, FXYD5,
FZD1, FZD10, FZD2, FZD3, FZD7, GAD1, GAD2, GADD45G, GALNT3, GALNT8, GBF1, GBX2, GCM2, GCNT2, GDAP1, GEMIN7, GGA1, GGPS1, GJA1, GK2, GLI3, GNA13, GNAI1, GNG10, GPC6,
GPRC6A, GRAP2, GRID2, GRIN3A, GRK6, GRM4, GSC, GSK3A, GSK3B, GSPT2, GTPBP3, HAND1, HAND2, HAS2, HBG1, HBG2, HBP1, HDAC2, HDAC9, HECTD2, HELLS, HEPH, HESX1, HHAT, HHEX,
HIF1AN, HMG20A, HMOX1, HOXA1, HOXB1, HOXB13, HOXB3, HOXC4, HOXD13, HPSE2, HSD17B12, ICMT, ID1, IDH3G, IER5L, IFI16, IFIH1, IGFBP2, IK, IL12A, IL2RG, ILF2, ILF3, ING4, INHA,
INHBA, INSM1, IQSEC2, IRX2, ISL1, JARID2, JUP, KATNAL2, KCNH5, KCNH8, KCNJ1, KCNJ6, KCNMB2, KCNMB4, KCNN2, KCNN3, KDR, KIAA0586, KIAA1143, KIF11, KIF13A, KIF15, KIF2C, KITLG, KLF5,
KLHL13, KLHL5, KNTC1, KPNA3, KRT12, KRTAP13-3, KRTAP13-4, LAMA4, LASP1, LBP, LBX1, LEFTY1, LEFTY2, LENG9, LETM2, LGI1, LHFPL1, LHPP, LHX2, LHX5, LHX8, LIAS, LIM2, LMO3, LOXL2,
LRAT, LRFN3, LRP2, LRRC2, LRRN1, LRRTM3, LSM3, LSM4, LTBR, LY96, LZTS2, MAB21L1, MAGEB3, MAGED2, MAN2C1, MAP3K11, MAP3K12, MAPRE2, MAST1, MAT2B, MCTS1, MDC1, ME3, MED12, MED25,
MEIS1, MGAT3, MKKS, MLH1, MLLT10, MMP10, MMP16, MOBP, MORF4L1, MORF4L2, MOSPD3, MPP4, MRO, MRPL15, MRPL43, MRPL47, MRPS11, MRPS18B, MRPS23, MRPS27, MRPS31, MSC, MTM1, MTSS1, MUS81,
MYF5, MYNN, MYO9A, NAALAD2, NANOG, NBR1, NCBP1, NCDN, NCOA1, NDUFA11, NDUFA2, NDUFB5, NDUFB8, NEBL, NEDD4L, NEDD9, NELL1, NEUROG1, NEUROG2, NFE2, NFE2L3, NFIA, NFIX, NFYA, NIT1,
NKIRAS1, NKTR, NKX2-2, NKX2-3, NME7, NMU, NOL4, NOL6, NOTCH1, NPAS3, NPR1, NPY2R, NR2E1, NR4A2, NR4A3, NR6A1, NRL, NSUN3, NUDT4, NUP160, NUSAP1, OAZ2, OGT, OIP5, OLFM2,
OLFML2A, OLFML3, OLIG3, ONECUT1, OR2B3, OR3A2, OR51I2, OR5AR1, OSBPL1A, OSGEP, OSR2, OTP, OTX1, OXA1L, PAK1, PARG, PAX2, PAX6, PCBP1, PCDH12, PCDH17, PCDH8, PCF11, PCSK5, PCYT1B,
PDCL, PDE10A, PDF, PDZRN4, PER2, PEX13, PEX5L, PGM2L1, PHAX, PHF5A, PHF8, PIGN, PIK3R3, PIN4, PIP5K1C, PIPOX, PITX2, PITX3, PLEK, PLEKHA3, PLEKHA4, PLEKHA8, PLEKHG3, PNMA1, POLDIP3,
POLE3, POLR3E, POLR3G, POM121, POU2F1, POU3F4, POU5F1, PPM1B, PPP1R10, PPP1R11, PPP1R12B, PPP1R14D, PPP1R15A, PPP1R2, PPP2R1A, PPP2R1B, PPP2R3A, PPP2R5C, PRCC, PRDM14, PRDX1, PRKAR1A, PRKRIP1, PRNP, PROX1,
PRPSAP1, PRSS8, PSEN2, PSMB1, PSMC2, PTCD2, PTF1A, PTHLH, PTN, PTPN2, PTPN3, PUM1, PWP1, PYGM, RAB15, RAB17, RAB25, RAB30, RAB4B, RAB5A, RAD23A, RAD54B, RANBP10, RASA1, RASGRF2,
RASIP1, RASL11B, RAX, RBAK, RBBP9, RBM22, RBM23, RBPMS, RCOR3, RDH10, RDH11, REST, RFX1, RFX4, RGS10, RGS4, RHD, RIF1, RIPK1, RNASE6, RNF14, RNF24, RNF31, ROR1, RORB,
RPL15, RPL30, RPL36A, RPL7, RPL9, RPLP1, RPRM, RPS18, RPS26, RPS29, RPS3A, RRAGD, RRAS, RRN3, RRS1, RTBDN, RTN2, RXRG, SALL1, SAP30, SASH1, SAV1, SCG3, SCN3A, SCNM1,
SCNN1A, SDCCAG8, SDHD, SEMA3A, SEMA6A, SENP2, SENP8, SERPINA1, SERPINB4, SESN3, SET, SF3B5, SFPQ, SFRP1, SFRP2, SFXN1, SGTA, SH3GL3, SHC3, SIX2, SIX3, SKIL, SLC10A2, SLC15A2, SLC16A6,
SLC17A6, SLC24A2, SLC24A3, SLC25A18, SLC2A12, SLC30A1, SLC38A2, SLC39A1, SLC3A2, SLC7A11, SLC7A5, SLC9A2, SLC9A9, SLCO5A1, SLITRK5, SMAD3, SMARCAD1, SNAPC1, SNAPC3, SNRPA, SNRPD3, SNRPN, SNX1, SOCS3, SORT1,
SOX2, SOX5, SP2, SP4, SPAG6, SPAG9, SPATA16, SPCS2, SPIC, SPRED1, SSBP3, SSR4, SSTR1, SSX3, ST3GAL2, ST6GAL2, STAP2, STARD10, STAT3, STC1, STEAP2, STRA6, STXBP2, SUFU, SULF1,
SYNPR, TAF12, TAF15, TAL1, TALDO1, TARBP2, TBC1D10B, TBC1D17, TBL1XR1, TBP, TBX5, TCF20, TCF3, TCF7L2, TEAD2, TESK2, TFAP2C, TGIF2, THBS2, THOP1, TIA1, TIAL1, TIMM23, TIMM8B, TIMM9,
TIMP4, TJP3, TLE1, TLE2, TLE3, TMC1, TMSB10, TNC, TNFAIP2, TNFAIP6, TNRC6A, TOP2A, TPM3, TRA2A, TRAM1L1, TRIM16, TRIM22, TRIM5, TRIT1, TRPC4AP, TRPM3, TSC22D1, TSKS, TSNAXIP1, TTC12,
TTF2, TUBB, TUBG1, TXNL4B, TXNRD1, UBC, UBE2C, UBE2D3, UBOX5, UBP1, UBQLN4, UBR1, UFM1, UGT2B10, UGT8, USP25, USP37, USP44, USP49, USP7, VASP, VAT1, VIM, VN1R2, VPS35,
VPS52, WBP11, WDFY2, WDR36, WDR49, WWTR1, XAB2, XCL1, XK, XPC, YAF2, YPEL4, ZBED3, ZCCHC14, ZCCHC3, ZDHHC14, ZFP36L1, ZFYVE19, ZIC1, ZIC2, ZIC3, ZIC4, ZIC5, ZNF140, ZNF175,
ZNF180, ZNF184, ZNF217, ZNF222, ZNF224, ZNF225, ZNF227, ZNF281, ZNF300, ZNF331, ZNF335, ZNF408, ZNF416, ZNF547, ZNF548, ZNF566, ZNF569, ZNF570, ZNF575, ZNF613, ZNF646, ZSWIM3

Study: PMID:16153702
